Organism: Mus musculus
Source: MSigDB 2026.2.Mm, Mammalian Phenotype Ontology

Members (5):
- Ccr5 (C-C motif chemokine receptor 5)
- Lrp1 (low density lipoprotein receptor-related protein 1)
- Mfsd1 (major facilitator superfamily domain containing 1)
- Mir122 (microRNA 122)
- Nr1h4 (nuclear receptor subfamily 1, group H, member 4)

Gene list: MP_ABNORMAL_LIVER_PERISINUSOIDAL_SPACE_MORPHOLOGY
any structural anomaly of the extravascular space in the liver between the parenchymal cells and a sinusoid that contains the blood plasma
Exact source: MP:0008988
